Organism: Homo sapiens
Source: Probes & Drugs

Targets (4):
- GRM3 (glutamate metabotropic receptor 3): biochemical pActivity 8.6; cellular pActivity 8.21
- GRM6 (glutamate metabotropic receptor 6): biochemical pActivity 5.4
- GRM8 (glutamate metabotropic receptor 8): biochemical pActivity 5.75
- GRM2 (glutamate metabotropic receptor 2): biochemical pActivity 8.34; cellular pActivity 7.79

Compound: LY3020371 (hydrochloride)
